Organism: Bos taurus
Source: Gene Ontology annotations
Aspect: biological process
Evidence codes: IBA biological aspect of ancestor; IEA electronic annotation; ISA sequence alignment; ISS sequence or structural similarity

Genes annotated directly (3):
- CAV3 (caveolin 3): involved in, IBA; IEA
- KCNJ13 (potassium inwardly rectifying channel subfamily J member 13): involved in, ISS; IEA
- KCNMA1 (potassium calcium-activated channel subfamily M alpha 1): involved in, IBA; ISA PMID:8973172

Genes annotated directly: involved in, IEA (24):
KCNQ1 NEDD4 KCNK16 KCNA5 SCN11A CHRNA1 HCN1 GRIN1 HCN3 LRRK2 NALCN HCN4 KIF5B SLC39A8 ACTN2 CACNA1G KCNH2 GRM1 NEDD4L GBA1 HCN2 ABCB5 SCN10A CHRNE

Genes annotated directly: involved in, IBA (7):
- CHRNA7 (cholinergic receptor, nicotinic, alpha 7)
- KCNH1 (potassium voltage-gated channel subfamily H member 1)
- KCNH3 (potassium voltage-gated channel subfamily H member 3)
- KCNH5 (potassium voltage-gated channel subfamily H member 5)
- KCNH7 (potassium voltage-gated channel subfamily H member 7)
- KCNH8 (potassium voltage-gated channel subfamily H member 8)
- POPDC3 (popeye domain cAMP effector 3)

Further genes annotated to more specific terms (174):
ADRB2, AKAP6, AKAP9, ALB, ANK2, ARL6IP5, ASIC3, ASIC5, ATP1B3, BAK1, BAX, BCL2, BCO2, CACNA1D, CACNA2D1, CASR, CBLN1, CCN6, CFTR, CHRM1, CHRNA10, CHRNA2, CHRNA3, CHRNA4, CHRNA5,
CHRNA6, CHRNA9, CHRNB1, CHRNB2, CHRNB3, CHRNB4, CHRND, CHRNG, CLCN2, CNGB1, CNTNAP1, CTNNA3, CUX2, DSC2, DSP, FHL1, FKBP1B, FXYD1, GABRA1, GABRA2, GABRA3, GABRA4, GABRA5, GABRA6, GABRB1,
GABRG1, GABRG2, GJA5, GLRA1, GLRA3, GLRA4, GLRB, GNA11, GNA14, GNA15, GRIA1, GRIA2, GRIA3, GRIA4, GRID2, GRIK3, GRIK4, GRIK5, GRIN2B, GRIN2C, GRIN2D, GRIN3A, GRIN3B, GRM5, HTR3A,
IFI6, INSYN1, ITGAE, JUP, KCNA10, KCNA2, KCNA4, KCNA6, KCNA7, KCNB1, KCNB2, KCNC1, KCNC3, KCND1, KCND2, KCNG1, KCNG3, KCNG4, KCNJ2, KCNJ5, KCNJ9, KCNK1, KCNK13, KCNK3, KCNK9,
KCNMB1, KCNMB4, KCNN4, KCNS1, KCNS2, KCNT1, KCNV1, KCNV2, KCTD7, LOC112441549, MAPK8IP2, MFN1, MLLT11, MPP2, MTOR, MUL1, MYH14, MYOC, NALF1, NLGN2, NOS1, NPAS4, NPFF, NPPA, NPS,
OPRD1, P2RX1, P2RX2, P2RX3, P2RX4, P2RX6, P2RX7, PARK7, PID1, PIP5KL1, PPA2, PRDX3, PRELID1, PYCR1, RANGRF, RELN, RGS7BP, RNF122, RNF207, RYR2, SCN1A, SCN1B, SCN2A, SCN2B, SCN3B,
SCN4A, SCN4B, SCN5A, SHANK1, SLC17A7, SLC24A4, SLC26A3, SLC4A11, SLC6A4, SMAD7, SNTA1, SOD1, SRC, STOX1, SUMO1, TMEM108, TMEM161B, TMEM25, TRPM4, UCP2, UNC80, VCP, VPS54, YWHAH

GO term: regulation of membrane potential
Any process that modulates the establishment or extent of a membrane potential, the electric potential existing across any membrane arising from charges in the membrane itself and from the charges present in the media on either side of the membrane.
Identifier: GO:0042391
Parent terms: is a regulation of biological quality
Child terms with annotated genes: action potential (53); regulation of membrane depolarization (19); stabilization of membrane potential (2); negative regulation of membrane potential (5); positive regulation of membrane potential (3); regulation of mitochondrial membrane potential (28); membrane depolarization (34); regulation of resting membrane potential (4); regulation of postsynaptic membrane potential (60); membrane hyperpolarization (4); regulation of membrane repolarization (15); membrane repolarization (8); regulation of cardiac muscle cell membrane potential (1); modulation of excitatory postsynaptic potential (10); modulation of inhibitory postsynaptic potential (1); regulation of action potential (24); regulation of presynaptic membrane potential (15)
